Relations of Homo sapiens NPTX1 in MSigDB transcription factor motif sets, through Pathway Commons

NPTX1 has its expression controlled by ARNT; ATF2; ATF4; ATF6; CDC5L; CREB1; FOXO4; HLF; MAX; MAZ; MYC; NFIL3; TCF3.